histone H4K91 ubiquitin ligase activity
Rattus norvegicus, Gene Ontology annotations

Catalysis of the transfer of a ubiquitin molecule to histone 4 at the lysine-91 residue.

Identifier: GO:0141000
Synonyms: histone H4-K91 ubiquitin ligase activity; histone ubiquitin ligase activity (H4-K91 specific)
Parent terms: is a histone H4 ubiquitin ligase activity
Aspect: molecular function
Evidence codes: IEA electronic annotation; ISO sequence orthology

Genes annotated directly (1):
- Dtx3l (deltex E3 ubiquitin ligase 3L): enables, IEA; ISO
